# acute disseminated encephalomyelitis

Organism: Mus musculus
Source: miEAA, MNDR mature

microRNAs (112):
mmu-let-7a-5p, mmu-let-7b-5p, mmu-let-7c-5p, mmu-let-7d-5p, mmu-let-7e-5p, mmu-let-7f-5p, mmu-let-7g-5p, mmu-let-7i-5p, mmu-miR-101a-3p, mmu-miR-101b-3p, mmu-miR-103-3p, mmu-miR-105, mmu-miR-106a-5p, mmu-miR-106b-5p, mmu-miR-107-3p, mmu-miR-124-3p, mmu-miR-125a-5p, mmu-miR-126a-5p, mmu-miR-128-3p, mmu-miR-132-3p, mmu-miR-133b-3p, mmu-miR-134-5p, mmu-miR-135b-5p, mmu-miR-140-5p, mmu-miR-141-3p,
mmu-miR-142a-3p, mmu-miR-144-3p, mmu-miR-145a-5p, mmu-miR-146a-5p, mmu-miR-146b-5p, mmu-miR-151-3p, mmu-miR-155-5p, mmu-miR-15a-5p, mmu-miR-15b-5p, mmu-miR-16-5p, mmu-miR-17-5p, mmu-miR-181a-1-3p, mmu-miR-181a-5p, mmu-miR-181c-5p, mmu-miR-181d-5p, mmu-miR-18a-5p, mmu-miR-18b-5p, mmu-miR-193b-3p, mmu-miR-194-5p, mmu-miR-195a-5p, mmu-miR-1967, mmu-miR-19a-3p, mmu-miR-19b-3p, mmu-miR-200c-3p, mmu-miR-203-3p,
mmu-miR-20a-5p, mmu-miR-20b-5p, mmu-miR-212-3p, mmu-miR-21a-5p, mmu-miR-22-3p, mmu-miR-221-3p, mmu-miR-222-3p, mmu-miR-23a-3p, mmu-miR-23b-3p, mmu-miR-24-3p, mmu-miR-25-3p, mmu-miR-26a-5p, mmu-miR-27a-3p, mmu-miR-27a-5p, mmu-miR-27b-3p, mmu-miR-27b-5p, mmu-miR-298-5p, mmu-miR-29a-3p, mmu-miR-29b-3p, mmu-miR-29c-3p, mmu-miR-301a-3p, mmu-miR-30a-5p, mmu-miR-30e-5p, mmu-miR-31-5p, mmu-miR-320-3p,
mmu-miR-326-3p, mmu-miR-328-3p, mmu-miR-33-5p, mmu-miR-337-3p, mmu-miR-338-3p, mmu-miR-340-3p, mmu-miR-342-3p, mmu-miR-346-5p, mmu-miR-376b-3p, mmu-miR-381-3p, mmu-miR-409-3p, mmu-miR-409-5p, mmu-miR-431-5p, mmu-miR-433-3p, mmu-miR-449b, mmu-miR-449c-5p, mmu-miR-451a, mmu-miR-455-5p, mmu-miR-466e-3p, mmu-miR-466j, mmu-miR-484, mmu-miR-485-3p, mmu-miR-485-5p, mmu-miR-488-3p, mmu-miR-489-3p,
mmu-miR-598-3p, mmu-miR-652-3p, mmu-miR-666-3p, mmu-miR-706, mmu-miR-762, mmu-miR-763, mmu-miR-873a-5p, mmu-miR-9-3p, mmu-miR-92a-3p, mmu-miR-93-5p, mmu-miR-98-5p, mmu-miR-99b-5p
